Gene list: mfge8
Species: Homo sapiens
Database: Harmonizome dataset GeneRIF Biological Term Annotations
Description: milk fat globule-EGF factor 8 protein.  (NCBI Entrez Gene Database, 4240)
Set type: biological term
Association: gene-biological term associations from literature-supported statements describing functions of genes
Measurement: association by literature curation

Genes (9):
AKT1, APP, CCL2, MFGE8, NFKB1, PRL, TP63, TP73, TWIST1
